ZNF263 (zinc finger protein 263)
Homo sapiens, ChEA3 tissue library, hematopoietic

Content: genes co-expressed with the factor in samples of this tissue

Co-expressed genes (300):
RP5-1100H13.3, ZNF92P2, RP11-50O21.1, AC023908.1, RP11-60E8.2, AKR1B1P6, IGHV1-45, RP11-626K17.2, REREP1Y, ZNF416, GPN3P1, AF224669.3, GPR176, PDXP, RP5-966M1.5, RPL12P47, RP11-454L9.2, RP11-61F5.1, NEPNP, RP11-170L3.5, SUB1P2, LDHAL6FP, ZSCAN20, RP1-13D10.2, PAN2,
RP11-361F15.5, PP2D1, AC011998.2, AC008427.2, LGALS9DP, SWT1, RP11-104D21.2, CTD-2342N23.2, DPPA3P1, KHK, DCLRE1CP1, RP11-115M14.1, AHCY, THSD1, CTD-2160D9.1, PRR7, TRAV8-5, ZNF98, NEURL4, GOLGA8CP, PDE4B, ZNF117, CTD-2272D18.2, RFX5, HNRNPCL4,
TBCAP1, RP11-155G14.5, NXF4, MTCH1, RP11-141C7.5, AC009500.2, CCT6P4, CSNK1G2, ATP13A1, MCUB, FUNDC2P3, HSDL2, H3P41, IFIT5, HNRNPL, CTB-164L20.1, SCAP, PGAM4, U2AF2, ZNF219, RP11-708J19.3, MTND1P34, DIDO1, RP11-219I21.1, TCFL5,
MTA1, IGHJ5, CBX2, SRMP1, RPS8, RP11-57G22.1, NUMA1, RP11-106D4.3, RP11-100E13.3, RPSAP47, MAF1, CTD-2561J22.1, WDFY1, ANAPC2, CDRT15, DEUP1, RALY, C6orf52, KDM1B, SNRNP70, AC005154.8, RP11-760D2.4, ZNF768, APBB3, MAZ,
BNIP3P9, RP11-369J21.13, NDOR1, MTA2, CDRT15P1, TRAF7, RP11-822E23.3, AKT1, NUP62CL, MAFK, GAPDHP52, ATXN2L, TMEM129, ZIM2, MRPS31P2, MGAT4B, CDRT15L2, AGPAT3, CACNB1, ZFP3, KRABD3, SENP3, PDHX, NFS1, PPP6R1,
MICAL1, CTD-2342I9.1, RP11-550I15.1, ZNF384, GFOD3P, TRAV8-3, INF2, EEF2, GCSHP5, STX16-NPEPL1, SBF1, CHPF2, TMEM259, CTD-2022H16.1, RP11-35N6.6, AP000593.6, GAPDHP75, NOL6, INO80E, PTPN20CP, VPS8, MARK2, KLF16, INTS1, DCAF15,
ARHGEF2, CYTH3, FBXL19, KDM5C, RPL10A, ZSCAN18, DDAH2, TSPY5P, CIC, ZNF316, ILF3, PRRC2A, SRRT, ZBTB22, AL022237.3, TRA2B, PCGF3, CTC-563A5.4, TDO2, CCT6B, KRT18P3, RP11-561N12.1, CTB-102L5.4, ZBTB48, AKR7A3,
TFAMP1, ANTXRLP1, VEGFB, RAB40C, NHEJ1, SUGCT, AC010240.3, RPL18AP2, SF3A2, MAPK8IP3, HNRNPUL1, CTD-2620I22.2, RPL11, RP11-535I24.2, GYG2, ATXN7L3, PLCH1, RPL7A, G3BP2, GAPDHP44, ZBTB12, AC018804.6, NOP9, FBRSL1, RP11-27I1.4,
USP20, LOXL3, RP11-257K9.8, DDX17, TRIM17, RP11-958N24.1, EGLN3P1, FBRS, CLSTN1, LSM14B, GOLGA8F, RPS6P21, PPAN-P2RY11, RPL26, NOP53, RAI1, SOD1P2, RP1-21O18.3, DGKZ, NUDT19P3, GALNT11, CTD-2593A12.4, CLCN7, KHSRP, RP11-356I18.1,
TELO2, SPSB2, BLTP2, CICP14, GRK2, URI1, KCNAB2, MYO18A, TLE5, ZXDA, RASAL3, CRAMP1, TSC22D4, TOR2A, DNM2, RPS24, GRAMD4, SCAF1, RPL6, PBX2, GMEB2, PPP1R9B, CERS6, SUN2, BRPF1,
WASH5P, RAB35, CREBZF, NPEPL1, CCNL2, ARHGAP4, FZR1, INPPL1, AC007327.6, DFFBP1, SMO, AP5M1, APOOP4, KLHDC1, EIF4H, KIF12, LRRC14, RPL19P13, REXO1, YIPF7, EEF1G, RP11-175P19.2, GOLGA8EP, ARHGAP45, ZDHHC8,
SRRM2, ERF, TPT1, PCNX3, NCOR1P3, SERPINI2, USP19, NELFB, LRFN4, UBTF, GANAB, CISH, SPDEF, PKN1, ZNF638, DLST, PRR12, ZNF653, TRIM28, LIMD2, LENG8, BTBD2, PLXND1, RPL23AP42, BRD2
